SAT1 (Homo sapiens): relations recorded in curated interaction databases

SAT1 interacts with ABCB8 (IntAct/BioGRID) [PMID 16169070]; ABHD15 (IntAct/BioGRID) [PMID 32296183]; APLP1 (IntAct/BioGRID/HPRD) [PMID 16169070]; APP (IntAct) [PMID 32814053]; B4GALT3 (IntAct/BioGRID/HPRD) [PMID 16169070]; BHLHA9 (IntAct/BioGRID) [PMID 32296183]; C19orf25 (IntAct/BioGRID) [PMID 25416956]; CASP7 (IntAct/BioGRID) [PMID 25416956, 32296183]; CCDC148 (IntAct/BioGRID) [PMID 19060904, 25416956]; CCDC90B (IntAct/BioGRID/HPRD) [PMID 16169070]; CCHCR1 (IntAct/BioGRID) [PMID 25416956, 29892012, 32296183]; CDC42EP1 (IntAct/BioGRID) [PMID 32296183]; CEP126 (IntAct/BioGRID/HPRD) [PMID 16169070]; CHD3 (IntAct/BioGRID/HPRD) [PMID 16169070]; COPS6 (IntAct/BioGRID/HPRD) [PMID 16169070]; COX6C (IntAct/BioGRID) [PMID 32296183]; CRMP1 (IntAct/BioGRID/HPRD) [PMID 16169070]; CSNK2A1 (HPRD) [PMID 8954982]; CSNK2A2 (HPRD) [PMID 8954982]; DCAF15 (BioGRID) [PMID 31452512]; DDX39A (IntAct/BioGRID) [PMID 25416956]; DGKZ (IntAct/BioGRID/HPRD) [PMID 16169070]; DIPK1B (IntAct/BioGRID) [PMID 25416956, 32296183]; DMRT3 (IntAct/BioGRID) [PMID 25416956, 32296183]; DNPEP (IntAct/BioGRID/HPRD) [PMID 16189514].
SAT1 interacts with EEF1G (IntAct/BioGRID/HPRD) [PMID 16169070]; EIF3D (IntAct/BioGRID) [PMID 25416956]; EPHB6 (IntAct/BioGRID/HPRD) [PMID 16169070]; ERG28 (IntAct/BioGRID/HPRD) [PMID 16169070]; EVA1A (IntAct/BioGRID/HPRD) [PMID 16169070]; FAM156A (IntAct/BioGRID) [PMID 25416956]; FAM156B (IntAct/BioGRID) [PMID 25416956]; FAM228A (IntAct/BioGRID) [PMID 32296183]; FAM86C1P (IntAct/BioGRID/HPRD) [PMID 16189514, 32296183]; FH (IntAct/BioGRID) [PMID 32296183]; FTSJ3 (IntAct/BioGRID/HPRD) [PMID 16189514]; FUNDC2 (IntAct/BioGRID/HPRD) [PMID 16169070]; GAS2L2 (IntAct/BioGRID) [PMID 32296183]; GBP2 (IntAct/BioGRID/HPRD) [PMID 16169070]; GDF9 (IntAct/BioGRID/HPRD) [PMID 16169070]; HIF1A (BioGRID) [PMID 17875644]; HOXB6 (IntAct/BioGRID/HPRD) [PMID 16189514]; HOXB9 (IntAct/BioGRID/HPRD) [PMID 16189514, 19060904, 25416956]; HSPB1 (IntAct/BioGRID) [PMID 25277244]; HSPE1 (IntAct/BioGRID/HPRD) [PMID 16169070]; INO80C (IntAct/BioGRID/HPRD) [PMID 16169070]; IRF9 (HPRD) [PMID 16169070]; ITGA9 (HPRD) [PMID 15479742]; JUNB (BioGRID) [PMID 21988832]; KAT5 (IntAct/BioGRID/HPRD) [PMID 16169070].
SAT1 interacts with KAT7 (IntAct/BioGRID/HPRD) [PMID 16169070]; KCNA4 (IntAct/BioGRID/HPRD) [PMID 16169070, 32296183]; KHDC4 (IntAct/BioGRID) [PMID 32296183]; LHX3 (IntAct/BioGRID) [PMID 32296183]; LNX1 (IntAct/BioGRID/HPRD) [PMID 16189514, 25416956, 29892012, 32296183]; LRIF1 (BioGRID/HPRD) [PMID 16169070]; LUC7L2 (IntAct/BioGRID/HPRD) [PMID 16169070]; LYRM7 (IntAct/BioGRID) [PMID 32296183]; MED31 (IntAct/BioGRID/HPRD) [PMID 16169070]; MEOX2 (BioGRID) [PMID 32296183]; MRPL12 (IntAct/BioGRID) [PMID 32296183]; MRPL9 (IntAct/BioGRID) [PMID 19060904]; MTA1 (IntAct/BioGRID) [PMID 25416956]; MYPOP (IntAct/BioGRID) [PMID 32296183]; NET1 (HPRD) [PMID 16169070]; NIF3L1 (IntAct/BioGRID) [PMID 19060904, 32296183]; NMRK2 (IntAct/BioGRID/HPRD) [PMID 16169070]; NTAQ1 (IntAct/BioGRID) [PMID 32296183]; PEMT (HPRD) [PMID 16169070]; PLGRKT (IntAct/BioGRID/HPRD) [PMID 16169070]; PRDX2 (BioGRID) [PMID 21988832]; PRSS3 (IntAct/BioGRID) [PMID 24981860]; PSMA1 (IntAct/BioGRID) [PMID 32296183]; PTN (IntAct/BioGRID/HPRD) [PMID 16169070]; RACK1 (BioGRID) [PMID 17875644].
SAT1 interacts with RBM17 (IntAct/BioGRID/HPRD) [PMID 16189514, 21516116, 25416956, 31515488, 32296183]; RBM48 (IntAct/BioGRID/HPRD) [PMID 16169070]; REL (IntAct/BioGRID) [PMID 25416956]; RELA (IntAct/BioGRID) [PMID 21988832]; RIF1 (IntAct) [PMID 16169070]; RIGI (BioGRID) [PMID 32513696]; RPLP1 (IntAct/BioGRID/HPRD) [PMID 16169070]; RPP25 (IntAct/BioGRID) [PMID 32296183]; SARAF (IntAct/BioGRID/HPRD) [PMID 16169070]; SAT2 (IntAct/BioGRID/HPRD) [PMID 16189514, 31515488, 32296183, 33961781]; SEPHS1 (IntAct/BioGRID/HPRD) [PMID 16169070]; SETDB1 (IntAct/BioGRID/HPRD) [PMID 16169070]; SNAI2 (IntAct/BioGRID) [PMID 25416956]; SPMIP10 (IntAct/BioGRID) [PMID 32296183]; TACO1 (IntAct/BioGRID/HPRD) [PMID 16189514, 32296183]; TAF1 (BIND) [PMID 12808131]; TCF25 (IntAct/BioGRID/HPRD) [PMID 16189514, 19060904, 21516116, 25416956, 31515488, 32296183]; TEAD4 (IntAct/BioGRID) [PMID 32296183]; TLE1 (IntAct/BioGRID/HPRD) [PMID 16169070]; TLE5 (IntAct/BioGRID) [PMID 32296183]; TNNI1 (IntAct/BioGRID) [PMID 32296183]; TP53 (IntAct/BioGRID/HPRD) [PMID 16169070]; TRIM33 (BioGRID) [PMID 31753913]; TSC22D4 (IntAct/BioGRID/HPRD) [PMID 16189514]; TUBB2A (IntAct/BioGRID) [PMID 16169070].
SAT1 interacts with TXN2 (IntAct/BioGRID) [PMID 32296183]; UBE2D3 (HPRD) [PMID 11485561]; UNC119 (IntAct/BioGRID/HPRD) [PMID 16169070]; USHBP1 (IntAct/BioGRID) [PMID 32296183]; UTP14A (IntAct/BioGRID/HPRD) [PMID 16169070]; VASP (IntAct/BioGRID) [PMID 19060904]; VKORC1 (BioGRID) [PMID 21103663]; ZHX1 (IntAct/BioGRID) [PMID 16169070].